Organism: Mus musculus (genes given as human orthologs)
Source: Harmonizome dataset Allen Brain Atlas Adult Mouse Brain Tissue Gene Expression Profiles
Set type: tissue
Association: gene-tissue associations by differential expression of gene across tissues
Measurement: gene expression by in situ hybridization

High expression (558):
SLC2A9 GRK3 C11orf65 ALOXE3 CPNE2 IL17D KCNC4 FOXO1 SPEM1 TRHR SOCS2 RRS1 THBS3 KCTD6 OXTR THRA HNF1B SERTM1 FAM111A PDE11A AK2 LMAN2L AK5 UNC5A NHSL1
PCDH19 STRC PKHD1 EGLN2 PSD3 AP5M1 USP53 LHX2 NCAM2 SMOC1 FIBCD1 GPR162 HNRNPK CHRNA7 UXS1 GDAP1L1 PTPN1 FAM241B COL23A1 PDCD4 IFT56 SPNS2 HTR3A PCDH17 LPL
TFR2 MAPK8IP2 GSDMA ZXDC DHRS4 RAPGEF4 ZMYND11 NECTIN1 INHA UNC5D CHST1 WDR13 RAG1 MYLK3 LY6H NR2F1 LYPD1 ILF2 NVL DIO3 GRHL1 PFKP GABRB1 MESP1 IL2RG
FHIP1A TSPAN33 GUCY2F HARBI1 MOXD1 POPDC1 ADAM15 PEA15 CUL1 MAGEB5 CSNK1G1 RXRG MAEL EPS8L1 SSTR1 JPH4 SDC3 FBLN2 NLRP2 PRKAG2 GPRASP1 SLC18A1 ANKLE2 FLOT1 ELMO2
AUTS2 SLC16A2 SHTN1 DPM1 CCDC42 MRPL52 TMEM179B ATP5IF1 SLC2A3 C8orf58 TAOK1 ZBTB35 RAB27A TNRC6C AK1 TOMM6 POGLUT2 SLIT3 CALHM5 CPT1C SMPD4 BCL9 TRPC4 KBTBD7 CA12
ELFN2 IRS2 ARF1 ZKSCAN3 TERT CABIN1 RSPO3 CALR PDLIM5 ASCC2 GALNT16 ALOX12B PRKAR1A MFSD2A ERLEC1 ACVR2A CSRNP2 CRIM1 GPR85 RPL22 EFNA3 GDF1 MSH3 CERS1 IFT38
GLRX2 RMND1 CHMP2B MAPK3 DBN1 ATP5PD CPNE7 SFSWAP XPOT FYCO1 TMEM248 SOWAHA GET4 RGL1 CD2AP PEX5 NOP16 SYN2 HNRNPC COPS8 GMDS ZNF524 COLGALT1 TMIE C2CD5
FBXL6 CBL DGKG PIP5K1B RCAN1 SON OR13C8 TAP2 PNLIPRP2 GAS1 HACD2 MACIR DNAJC16 GMIP PDLIM1 ZNF25 RAX MET PPAN ZNF316 USP16 CDRT4 TIA1 SLC30A3 ADAM2
SNRNP27 GRIA1 NFIB ACTG1 SSR3 GPS2 TNMD TRPV1 EXOC7 FZD3 CHMP1A SLC16A14 TCEAL9 DDX39B NANP XPO7 DLG4 RASAL1 NLE1 AP1S2 PTPRN MCEE WASF1 MIP CARM1
CDH13 B4GALNT3 NPR3 CORT DOCK4 EIF4EBP2 MPDZ SORBS2 SLC4A10 NEGR1 SLC34A3 ARMC10 FGF2 SLC9A2 KIAA0753 FEM1A CLIP4 ITM2C DENND1A ARHGAP17 SPTBN1 RAP2A TM9SF2 YEATS2 CMTR1
BTBD7 ARSA ARHGEF7 CFAP45 LRRC25 LRRN2 ROGDI TOX3 DAPK1 TRPC7 RREB1 PCDH20 ALDH6A1 FBXO25 FGA PCDHA4 KREMEN2 C8orf34 SLTM PRPF8 HAND1 TEX10 DBR1 DDX25 NAA40
RNPEPL1 GNPAT XRCC6 FKBP1A CDKN2C SGCE RSL24D1 XKR4 MOB3A ST3GAL1 FBXO21 NFIX PTBP3 PDE6A EIF4G1 ESR1 SPTBN4 PTPRK TADA2A VWA2 KLHL3 TJP1 NOB1 SLC35F5 CIMAP2
MFGE8 USP24 TRNT1 PTPRE BID SYNCRIP KRAS PSMC3 GPATCH8 ANKMY2 IST1 GRIK5 RNF167 CPE VIT RAPGEF2 GPR101 ASPRV1 NPTX1 DPM2 ADCY6 KDM4B PGBD1 TMEFF2 SLK
CDH16 SLC13A5 INTS4 MRPS31 SIRAL2 TASP1 HENMT1 CLPTM1L RPS6KB1 TIMP2 MTFP1 CASZ1 ACOT12 HPS1 PLXNC1 SLC43A1 CCND2 PCDHB14 MDP1 CHRD EIF3C AUP1 ILKAP ODAPH DPH2
EPB41L4B CCN5 AAMP POMK TSPAN13 CCDC137 L2HGDH ANGPT2 GOSR1 PRKCE KLK5 PAK3 SEMA4A ADAMTS13 FBXO6 CHL1 SDHA LPIN3 CRTC2 NCOA1 FOXG1 WDR19 CD5L CROCC RNF121
DPPA2 QSOX2 ANKRD10 CPNE6 NBEA CDC14B GSTZ1 PPP2CA KLRG1 KCNG3 PTPN13 INTS13 AURKC SYT17 ZNF613 KIAA0825 PPP6R2 NSMF AGA MXD4 PPOX GRIA3 LTBP4 FOXD1 SPINK8
NT5C3B YAP1 LYG2 ZNF362 KCTD4 CMBL VRK2 ZSWIM1 TMEM9 LRRC45 PIGM TWSG1 TNFSF4 SMARCE1 GALNT11 RIOK3 SDCBP2 RPL7 MARCHF3 COA5 ZFAND2B CBX3 DHRS11 PPP1R7 KCNV2
PCGF1 ADCY8 UHRF2 WBP11 TIPE3 TMEM217 IQCC CHCHD6 UNC119 YIPF5 AURKB HINFP NNAT INTS10 CRYM BTG3 VEGFC C3orf38 PSAP PLAGL1 NKIRAS2 CNTN1 NABP2 ERCC3 CHST11
NEO1 JHY VPS54 C12orf57 NME4 DLG5 EEFSEC SLC5A3 WDR73 GTF2F2 TRIM44 STKLD1 EIF4ENIF1 HNRNPDL HSF1 GPT2 GFM2 EIF4E3 ZNF148 MEAF6 ACTN4 THYN1 GMEB1 SEMA6B EIF2B2
ANKZF1 LUC7L3 PLXND1 SGIP1 GNAI1 LCN2 PPM1D RUNX3 TIFAB GNPTAB RGS14 NRP2 PROZ RAB11FIP2 PFKFB4 KCNK10 OR6S1 SLC25A22 BCL2L2 RALGPS2 BCLAF1 FAM162A HSPA1L DUSP18 FIZ1
UBL4A USP42 CD2BP2 NXNL1 RPL31 ENTR1 H2AC25 CELF3 MBTD1 IPO13 GALNT18 SLC15A1 KCNF1 STN1 WFIKKN2 DIMT1 CDH4 EFTUD2 PNCK CADM1 MSTN PLA2G2C RRP9 MRPL27 FER
PRRC2B LANCL2 FAM181B GRID1 NTNG2 MAS1 PCGF6 YIPF4 LIME1 CPA3 BRINP2 SLC8A1 ABHD5 DIABLO APLP1 PDK1 ACTL6B AP3D1 CAPNS1 MACC1 CCNB3 FBXL19 CCN3 ASTN1 BABAM2
TEX13A UCP2 ITIH4 TTC14 PIM2 STC1 DPAGT1 TMEM82

Low expression (736):
RASA4, GPR179, DGKI, NTRK1, ERN1, PLCL1, COX6A1, REG3A, ZNF182, FHOD3, GEMIN6, KRT71, TERB2, ANO10, ALPI, MARVELD3, COLEC11, TRIM16, LOC100129361, ERGIC2, PSMB9, PLEKHG3, H1-3, PLBD2, ANKEF1,
LGMN, FMNL3, C8G, MEFV, PLCH1, FN3K, ZNF519, TCIRG1, SRL, RASGRP2, MIPOL1, OR52I2, LRRC10B, LIMS1, MALSU1, LIN54, CHML, BPIFB2, FGF16, MSH5, LIPF, ARHGEF15, MYO10, TUBAL3, PADI2,
STXBP3, NXPH4, KAT5, C9orf72, SPESP1, PAQR5, TMEM65, PTN, MAP4K4, KCNA2, INPP5A, TMEM247, RASAL3, SPRY4, LGI3, ABCB9, PCDHB8, PTGFR, PCDHGB3, SLC12A2, CHD9, CAVIN4, NIPAL4, CRYGS, FHDC1,
CCDC187, KCNIP4, G6PD, DNAAF9, SYTL2, MED21, GSR, FMO3, TANGO6, PCDHB11, RBPJL, CLDN11, COX5A, MGAT5, BCAR1, SEPHS1, KCNJ10, PSMB6, C6orf163, CD82, CDYL2, NPHS1, TPST2, CDH20, TMEM252,
SPOPL, PRKCH, OPALIN, FBXO3, VWA8, GRM3, MRPS11, PLCB4, TICRR, ARHGEF10L, COL4A4, CHGB, CTSV, GPC2, FUNDC2, TIMM23, ASPNAT, CPTP, ADIPOR2, PLCXD2, CXCL3, KCNRG, TNFSF8, PRDX1, LHFPL6,
MBIP, UGT8, MAP7D2, PLEKHG1, PTGDS, REL, ATAD5, METRN, KLHL29, AVL9, ABCA7, DIP2B, ITGA5, EPB41L3, SLC38A5, PRSS22, WBP2NL, GPX4, WNT6, RND3, EDN1, KIF13A, FRMD4B, WDCP, ASB10,
H1-2, ERVFRD-1, SCRN1, LUZP2, NUDT18, IFNLR1, OR4K2, GRAMD2B, PHYH, TLL1, STIL, NDUFAF8, SCN4B, RHBDL2, TRMU, NDRG1, FAM124B, PEPD, PAQR6, PHACTR3, BEAN1, ACSS2, AMPD1, SPSB1, UBASH3A,
FAM219B, MOBP, SERINC3, H1-6, OR4N5, VCL, GREM1, PAQR7, RALB, RHOA, TNFRSF10A, NRG2, REG1B, FCN1, HCN2, TMEM41B, AHNAK2, CCM2, CPM, CREG1, VPS13C, SLC22A23, RPS6KB2, CKB, UBA7,
FUT4, IGFBP2, AMIGO1, PIEZO1, HAUS2, CYP24A1, CLEC4M, PAPPA, PTCHD1, CPEB2, DENND5B, C17orf67, PDZD7, MVB12A, ANXA5, LETM2, SLC2A1, CLUH, HGS, LRRC55, MAG, FGD5, GALNT13, EFHC2, PSAT1,
POLA1, ENPEP, ADAMTSL3, SLC25A39, MAP2K6, HMGXB4, TJP2, SOD1, TSPAN11, SCGN, RNF152, PHACTR4, LPAR1, COL27A1, FAM228B, SUCLG1, CNNM2, ODAM, PAX4, RINL, MMRN2, TTYH2, MINPP1, LTC4S, LOC101929327,
LOC100507656, SPN, PARVB, COPS5, OR52L1, NFASC, CYP2F1, ZBTB7A, FA2H, AHNAK, QNG1, MGME1, SLC25A25, DCAF12L2, CHODL, TUBB4A, ATOSB, ALDH2, CHTF18, SLC5A8, CORO6, TRIM66, RPRD1B, FDXR, BLTP3B,
CD3G, CD248, LAMA3, CDKN3, PKD2L1, ZNF707, C1orf198, PHLPP1, MBP, SLC36A1, LPAR6, TIFA, DDIT3, TMEM250, MRPS28, PAQR8, FAM78B, B4GALT5, IGSF9B, PAIP2B, PNN, ANGPTL2, SCARF2, STEAP2, STK33,
YTHDC1, CARMIL1, XKR6, FAM170A, PRDM6, SHCBP1, TEX35, FGF18, PLEKHH1, TOM1L2, SEPTIN4, CCP110, ARHGAP23, SOS2, KCNK15, CRYAB, VSTM4, TSPAN17, CDH18, PCSK7, POU2F3, GPRC5B, CLIC4, SNAPIN, PDE8A,
RUFY2, NR1H2, FSD1, IDH3G, DNAJC5G, PDIA6, QDPR, C17orf58, ETFDH, CEP164, TP53I13, CASP16P, EGFL8, TTF2, ACP6, HNRNPR, GIP, JUP, MAP7D1, CLDN23, STAT2, SULT2B1, HEMK1, SORBS3, HIP1R,
CNTNAP1, NIF3L1, SEMA6D, MEN1, SUSD2, RDH16, VPS9D1, KLK6, KCNJ8, CDK5, DDR1, ASPA, MAPK11, HSP90B1, ATRX, LRP2, PTRH1, HAPLN4, DCAF8, FPR2, KLK14, ANKRD34B, DEPDC5, HIVEP1, OR5J2,
PSEN2, ABCA2, GPX2, RADX, FAM193A, TUBA3E, PATL2, GATAD1, MSI1, SLC38A2, IL6ST, NSMAF, LRRC8C, LDLRAD4, KLF2, SIRT2, LNPEP, EIF4A2, ENPP6, PPIE, VAMP3, FAF2, HCN3, LLGL1, DKK4,
MED4, MTRFR, PDCD6IP, DYNC1I1, SLC16A8, EML3, BRS3, SPRYD7, TTLL10, CA2, SEMA7A, STRBP, ICMT, KDM5D, NPC1, MANSC4, FKBP11, DNAH6, GATAD2A, SUOX, DSCC1, DRD5, FASTKD2, RTKN2, PHF7,
ZIC5, FUT9, LAMP1, PATZ1, ERMP1, SDF4, TBC1D8B, PPP1R14A, PMP22, PSMB1, PIDD1, PI4K2A, ECI1, EXD1, RBMS1, FTO, HUS1B, CRYBG1, GAB1, CNTN2, ATP1B3, RNF7, ITGA3, EXOG, SEC24A,
SNX6, BAIAP2L2, NHS, PKD2L2, OR10A2, NFATC2, ARHGEF10, NT5C1B, DESI1, DRG1, TSC22D3, SFTPC, NAP1L4, FNDC5, ST8SIA1, RAB31, BPGM, CTHRC1, CHCHD1, ITPK1, DEPTOR, PCDHB15, DOCK11, TONSL, PCBD2,
GIPC2, CST8, PSMC6, CD9, ELOVL6, NFE2L3, TTN, S100B, KIF5A, DCK, DCUN1D4, PID1, SETDB2, CATSPERD, CUBN, RND1, PRAM1, HR, PCID2, HIPK1, CDADC1, NUP210, GTPBP8, N4BP3, PANX1,
UROD, DEFB116, CADPS, STEAP3, ELOVL1, TMEM33, CEP57, MAP3K4, NOL7, KCNS3, CLVS1, CXXC5, PPTC7, EOGT, NIPSNAP2, RTN4IP1, RAB33A, DIPK2A, SFXN5, KLHDC8A, FAM216B, OTOR, FGFR2, QRICH2, ZAN,
DCX, CLEC5A, IDH3B, KNOP1, SLC20A2, OR11A1, BCLAF3, BSDC1, THEMIS, PDCL3, NHLRC2, PUDP, GATM, FRY, PLCE1, SLC61A1, EPHB1, SUCLA2, RAB44, ITGA8, BCAS3, TMEM171, OR5I1, ALDH1A2, OAT,
ACTR1A, TSSK1B, KLC4, ZNF23, SLC60A2, KIFC3, PWWP2B, AMBN, SMARCA5, PMM2, YES1, IMPDH1, COX7B, HERPUD1, HEATR5A, ZFP1, FMO4, MOB4, SP1, GPR22, RTKN, ERBB3, TSHZ2, ARRB1, ALDOA,
DHDDS, ADPRH, ZFP36L2, DACH2, ARID4B, CCR4, RNF144A, SLC24A2, ACTL6A, TBC1D10C, ATP6V1H, GPR160, SYT15, BCOR, AFP, ITFG2, RIIAD1, USP6NL, PEX16, ZDHHC3, MOG, FADS6, SCAPER, TRIM6-TRIM34, RRAGC,
FBXO33, CDIN1, MYO1D, OVGP1, PDE12, MICB, LGR5, TTBK2, APLP2, LIG4, JAM3, NEFL, MRPL34, GYS1, TTLL5, NME6, SH3BGRL2, ATP6V0E2, ALPK2, ABLIM2, C1orf74, LYZ, CSRP1, FYB2, ANKS1A,
MAN1A1, VWF, PPP1CB, COL11A2, GRM8, TNNT1, TRMT2B, IKBIP, NOVA1, SOS1, PKN3, SLC7A10, ASB13, HOXB2, PCDH10, NDUFS1, CERS2, POLR3K, ZFYVE9, SPTSSB, B4GALT4, TSPAN2, S1PR4, FAM168B, EVA1B,
GRM1, TMC7, ADAP1, PIGZ, CPNE3, UGT3A1, DCTN1, CDAN1, NME5, DPYSL2, MTR, CHST4, LIN28B, HJV, LRRC34, ARAP3, CCDC191, SGK1, CCDC78, SLC44A1, EYA4, PHOSPHO1, APEX2, PPARD, SH2D1B,
TRIOBP, TMEM258, MICAL3, SDSL, SOX6, WWP1, SESTD1, HYAL4, SLC6A19, VPS35L, CEP295, SLC22A2, HAAO, ZNF32, CYB5D1, INSL6, RPS20, NUS1, RNF103, SPAST, MCAM, CNTN6, AKR1B1, NAGS, LYPLA1,
RORA, NREP, SOX13, ZMPSTE24, INPP4B, IQSEC1, CRELD1, HS6ST3, ABCA13, SCRT2, IL7R, CA14, TRIM10, ASAP1, RNF13, DMAP1, ACADM, TRAPPC4, CDR2L, FAM228A, FASTKD3, SLAMF1, NDUFB5, CCL1, OR1D2,
OR4K5, ENPP2, COPA, FLT3, CDK2AP2, RPH3A, METTL3, EDIL3, SNX19, MAP4K2, NDUFC1

Gene list: Posterior amygdalar nucleus
